Organism: Homo sapiens
Source: Enrichr library Rare Diseases AutoRIF Gene Lists
Set type: genes associated with a disease
Resource: https://amp.pharm.mssm.edu/geneshot/

Genes (139):
- CLN6 (CLN6 transmembrane ER protein)
- CHRNA4 (cholinergic receptor nicotinic alpha 4 subunit)
- TRIO (trio Rho guanine nucleotide exchange factor)
- SCN8A (sodium voltage-gated channel alpha subunit 8)
- CHD2 (chromodomain helicase DNA binding protein 2)
- SERPINI1 (serpin family I member 1)
- ECD (ecdysoneless cell cycle regulator)
- DNAJC5 (DnaJ heat shock protein family (Hsp40) member C5)
- FOS (Fos proto-oncogene, AP-1 transcription factor subunit)
- SCN1A (sodium voltage-gated channel alpha subunit 1)
- GAL (galanin and GMAP prepropeptide)
- SLC6A5 (solute carrier family 6 member 5)
- CLN8 (CLN8 transmembrane ER and ERGIC protein)
- CHRNA7 (cholinergic receptor nicotinic alpha 7 subunit)
- CLC (Charcot-Leyden crystal galectin)
- SCARB2 (scavenger receptor class B member 2)
- SRI (sorcin)
- CDKL5 (cyclin dependent kinase like 5)
- BCR (BCR activator of RhoGEF and GTPase)
- GLUD1 (glutamate dehydrogenase 1)
- CA1 (carbonic anhydrase 1)
- NNAT (neuronatin)
- GABRD (gamma-aminobutyric acid type A receptor subunit delta)
- MAL (mal, T cell differentiation protein (MAL blood group))
- RHO (rhodopsin)
- GFAP (glial fibrillary acidic protein)
- HLA-DRB1 (major histocompatibility complex, class II, DR beta 1)
- POLE (DNA polymerase epsilon, catalytic subunit)
- UCN (urocortin)
- CASP3 (caspase 3)
- MSN (moesin)
- CNTNAP2 (contactin associated protein 2)
- GAA (alpha glucosidase)
- SV2A (synaptic vesicle glycoprotein 2A)
- EFHC1 (EF-hand domain containing 1)
- MAK (male germ cell associated kinase)
- TTPA (alpha tocopherol transfer protein)
- GLRA1 (glycine receptor alpha 1)
- ATXN3 (ataxin 3)
- PCDH19 (protocadherin 19)
- CTSB (cathepsin B)
- GABRB3 (gamma-aminobutyric acid type A receptor subunit beta3)
- SCNN1A (sodium channel epithelial 1 subunit alpha)
- ARX (aristaless related homeobox)
- KY (kyphoscoliosis peptidase)
- CHRNB2 (cholinergic receptor nicotinic beta 2 subunit)
- CACNA1A (calcium voltage-gated channel subunit alpha1 A)
- CRH (corticotropin releasing hormone)
- GABRB2 (gamma-aminobutyric acid type A receptor subunit beta2)
- C2 (complement C2)
- GABRA1 (gamma-aminobutyric acid type A receptor subunit alpha1)
- SGCE (sarcoglycan epsilon)
- SCN9A (sodium voltage-gated channel alpha subunit 9)
- EPM2A (EPM2A glucan phosphatase, laforin)
- ASAH1 (N-acylsphingosine amidohydrolase 1)
- GABRR2 (gamma-aminobutyric acid type A receptor subunit rho2)
- PRNP (prion protein (Kanno blood group))
- TPP1 (tripeptidyl peptidase 1)
- TLE5 (TLE family member 5, transcriptional modulator)
- NAV1 (neuron navigator 1)
- PAX6 (paired box 6)
- UBE3A (ubiquitin protein ligase E3A)
- HSPB1 (heat shock protein family B (small) member 1)
- DSP (desmoplakin)
- C3 (complement C3)
- GAN (gigaxonin)
- BOLL (boule RNA binding protein)
- SCN1B (sodium voltage-gated channel beta subunit 1)
- GABRG2 (gamma-aminobutyric acid type A receptor subunit gamma2)
- SYNGAP1 (synaptic Ras GTPase activating protein 1)
- BRD2 (bromodomain containing 2)
- SLC2A1 (solute carrier family 2 member 1)
- LGI1 (leucine rich glioma inactivated 1)
- POLG (DNA polymerase gamma, catalytic subunit)
- KCTD7 (potassium channel tetramerization domain containing 7)
- CACNB4 (calcium voltage-gated channel auxiliary subunit beta 4)
- ATXN1 (ataxin 1)
- CERS1 (ceramide synthase 1)
- COIL (coilin)
- SLC6A1 (solute carrier family 6 member 1)
- CSTB (cystatin B)
- BAD (BCL2 associated agonist of cell death)
- TBC1D24 (TBC1 domain family member 24)
- CBLIF (cobalamin binding intrinsic factor)
- PRICKLE1 (prickle planar cell polarity protein 1)
- CACNA1H (calcium voltage-gated channel subunit alpha1 H)
- GOSR2 (golgi SNAP receptor complex member 2)
- PPP1R3C (protein phosphatase 1 regulatory subunit 3C)
- APP (amyloid beta precursor protein)
- GRM4 (glutamate metabotropic receptor 4)
- ATN1 (atrophin 1)
- SCN2A (sodium voltage-gated channel alpha subunit 2)
- CTSD (cathepsin D)
- PRKN (parkin RBR E3 ubiquitin protein ligase)
- HLA-B (major histocompatibility complex, class I, B)
- KCNQ2 (potassium voltage-gated channel subfamily Q member 2)
- TRMU (tRNA mitochondrial 2-thiouridylase)
- TG (thyroglobulin)
- AFP (alpha fetoprotein)
- CYP2C19 (cytochrome P450 family 2 subfamily C member 19)
- CA2 (carbonic anhydrase 2)
- NEU1 (neuraminidase 1)
- PRL (prolactin)
- KCNA1 (potassium voltage-gated channel subfamily A member 1)
- REN (renin)
- MTOR (mechanistic target of rapamycin kinase)
- STS (steroid sulfatase)
- GPI (glucose-6-phosphate isomerase)
- CAD (carbamoyl-phosphate synthetase 2, aspartate transcarbamylase, and dihydroorotase)
- NUCLEOLIN (nucleolin multifunctional protein)
- KCNC1 (potassium voltage-gated channel subfamily C member 1)
- DPT (dermatopontin)
- MFSD8 (major facilitator superfamily domain containing 8)
- HP (haptoglobin)
- POMC (proopiomelanocortin)
- LARS1 (leucyl-tRNA synthetase 1)
- TRH (thyrotropin releasing hormone)
- HTT (huntingtin)
- KCNA2 (potassium voltage-gated channel subfamily A member 2)
- SCN2B (sodium voltage-gated channel beta subunit 2)
- SCN3A (sodium voltage-gated channel alpha subunit 3)
- NPL (N-acetylneuraminate pyruvate lyase)
- RIOX2 (ribosomal oxygenase 2)
- EPM2AIP1 (EPM2A interacting protein 1)
- KCNQ3 (potassium voltage-gated channel subfamily Q member 3)
- CLN5 (CLN5 lysosomal BMP synthase)
- CA3 (carbonic anhydrase 3)
- CLN3 (CLN3 lysosomal/endosomal transmembrane protein, battenin)
- NHLRC1 (NHL repeat containing E3 ubiquitin protein ligase 1)
- SMS (spermine synthase)
- CLCN2 (chloride voltage-gated channel 2)
- MARCO (macrophage receptor with collagenous structure)
- STXBP1 (syntaxin binding protein 1)
- ERG (ETS transcription factor ERG)
- CBS (cystathionine beta-synthase)
- C6 (complement C6)
- ME2 (malic enzyme 2)
- MECP2 (methyl-CpG binding protein 2)
- PFKL (phosphofructokinase, liver type)

Gene set: Myoclonus epilepsy
